Organism: Drosophila melanogaster
Source: Gene Ontology annotations
Aspect: biological process
Evidence codes: IBA biological aspect of ancestor

Genes annotated directly (3):
- CG8349 (uncharacterized protein): involved in, IBA
- CG8353 (uncharacterized protein): involved in, IBA
- CG8360 (uncharacterized protein): involved in, IBA

GO term: deoxycytidine catabolic process
The chemical reactions and pathways resulting in the breakdown of deoxycytidine, 2-deoxyribosylcytosine, one of the four major nucleosides of DNA.
Identifier: GO:0006217
Synonyms: deoxycytidine breakdown; deoxycytidine catabolism; deoxycytidine degradation
Parent terms: is a deoxycytidine metabolic process; is a pyrimidine deoxyribonucleoside catabolic process
